Organism: Homo sapiens
Source: Rat Genome Database disease ontology annotations
Evidence codes: IAGP association of genotype and phenotype

Genes annotated directly (2):
- ABCB4 (ATP binding cassette subfamily B member 4): IAGP from ClinVar; IAGP from OMIM; IAGP from ClinVar PMID:11313316; 21 more
- ABCB11 (ATP binding cassette subfamily B member 11): IAGP from ClinVar PMID:25741868; IAGP from ClinVar PMID:32087350; IAGP from ClinVar PMID:32581362

Disease: intrahepatic cholestasis of pregnancy 3
An intrahepatic cholestasis of pregnancy characterized by autosomal dominant inheritance that has material basis in mutation in the ABCB4 gene on chromosome 7q21.
Identifier: DOID:0070229
Synonyms: ICP3; pregnancy related cholestasis 3
Parent terms: is a autosomal dominant disease; is a intrahepatic cholestasis of pregnancy
